FOXF1 (forkhead box F1)
Homo sapiens, ChEA3 tissue library, prostate

Content: genes co-expressed with the factor in samples of this tissue

Co-expressed genes (300):
PCDH10, ADCY5, ADGRA2, CNN1, IRAG1, COL14A1, RASL12, PTGIS, FBLN1, LTBP4, TAGLN, FAM107A, JPH2, FAIM2, CBX7, ADAM33, MYOCD, CRISPLD2, EMILIN1, LIMS2, CSRP1, BOC, ITGA7, PLEKHO2, LDB3,
C1S, ACTG2, KANK2, AOC3, PGM5, SPEG, MYH11, MYLK, ACTA2, RBPMS, TNS1, JPH4, ZNF423, NID2, MASP1, NXPH3, SLC8A1, TNS2, PODN, CLIP3, VSTM4, MYO15B, TIMP3, ZBTB4, ITIH5,
PNMA8B, HIC1, MKX, SMTN, ANGPTL2, CHRDL1, DMPK, MATN2, SORBS1, RHOB, TRANK1, WFDC1, MRGPRF, ARHGEF17, CACNA1H, DACT1, TPM2, TCF21, TPSAB1, PARM1, MYL9, SVIL, EBF4, FZD7, CRY2,
SPARCL1, TSHZ3, HSPB8, NKD1, DCHS1, SIDT2, ELN, RASD2, TNXB, CD69, PER1, MEIS1, ASB2, MMP2, CFD, ACACB, TIMP2, NFASC, GSN, DENND2B, P2RX1, PDGFRB, A2M, COL27A1, PALLD,
SOCS3, PLPP3, ITGA9, ALDH1A2, TSPAN18, FOS, IL10RA, MSRB3, ZCCHC24, CD93, PARVA, TPSB2, TPM1, PRELP, C11orf96, SPOCK3, FBLN5, SLC12A4, SPON1, ITGA8, DCN, LRP1, KIAA1755, PPP1R12B, SLIT3,
COL16A1, SGCA, LCNL1, SRD5A2, LAMA4, DUSP1, MCAM, TNFSF12, JUNB, PYGM, SGSM2, SCN7A, FGD5, FGFR1, SPRY1, FBXL7, PDGFRA, BTG2, KLF2, PALM, EEF2K, FAT4, FNBP1, RNF112, STAT5B,
C7, OGN, ADAMTS10, SYNPO2, PLIN4, HIF3A, COL15A1, RASIP1, ITGA1, NR4A1, KCNMB1, CACNA1C, PIP5K1C, PAMR1, C1R, NHSL2, DAAM2, ZFP36L2, PRKCB, PKD1, ITPKB, MEF2D, SOD3, TGFB3, ADHFE1,
NFATC4, ATRNL1, GPRASP1, FXYD1, PMP22, JAM3, RHOJ, EYA1, MAP1A, MFAP4, ROR2, CSPG4, PAGE4, CGNL1, AXIN2, SRF, KCNAB1, GTF2IRD2B, SERPING1, EDNRA, PCDH18, SLC27A1, CPAMD8, ZSCAN18, GALNT17,
JAZF1, EDN3, TEAD3, CCDC80, NLRP1, ADA2, IGFBP4, FLNA, MN1, SYNE1, TGFB1I1, PGR, STAT6, INSR, SMAD7, ATP1B2, LCAT, PIEZO2, ARHGAP1, HLF, MLLT6, ISLR, IL16, THSD4, MAOB,
HEPH, PPP1R16B, PPP1R13B, SETBP1, COL4A4, SORBS3, LTBP3, TRPC4, FILIP1L, CSRNP1, CDS2, KANK1, HMCN2, FBXW4, JUN, SEMA4C, DACH1, EZH1, COL4A2, COL4A3, PSTPIP1, SYT7, CNTN1, FBN1, STARD9,
SCN4B, TMEM63A, CRTC3, EFEMP2, WNT5B, SLC24A3, NLGN3, ANO7, CPED1, SYNPO, DNAAF9, PDE5A, APCDD1, MYOM1, TTLL3, DIPK2B, DES, RIN3, LARGE1, TMEM204, KDR, VWF, GABBR1, JUND, KSR1,
ACAP1, EPAS1, TMEM35A, CD74, SYNGR1, PDZRN3, GNG7, RBFOX3, SMOC1, FCGRT, CIITA, CSF1R, SHC2, ZNF516, ZFP36, PRRT2, LAMA2, ADD1, EGR1, FES, PTN, ARHGEF40, JAM2, FAM153A, SNX33
